Organism: Homo sapiens
Source: GenCC gene-disease validity submissions

Genes (1):
- EXOSC3 (exosome component 3): strong (autosomal recessive, Genomics England PanelApp); definitive (autosomal recessive, Illumina) PMID:3264500 PMID:22544365; strong (autosomal recessive, Labcorp Genetics (formerly Invitae)) PMID:22544365 PMID:23284067; definitive (autosomal recessive, G2P) PMID:34085948; 1 more

Disease: pontocerebellar hypoplasia type 1B
Identifier: MONDO:0013853
